GO term: positive regulation of ubiquitin-dependent endocytosis
Species: Homo sapiens
Database: Gene Ontology annotations
Description: Any process that activates or increases the frequency, rate or extent of ubiquitin-dependent endocytosis.
Identifier: GO:2000397
Synonyms: positive regulation of ubiquitin-mediated endocytosis
Parent terms: is a positive regulation of endocytosis; is a positive regulation of protein transport; is a regulation of ubiquitin-dependent endocytosis
Regulates: positively regulates ubiquitin-dependent endocytosis
Aspect: biological process
Evidence codes: IEA electronic annotation; IMP mutant phenotype

Genes annotated directly (2):
- TSG101 (tumor susceptibility 101): involved in, IEA
- VPS28 (VPS28 subunit of ESCRT-I): involved in, IMP (has input EGF) PMID:11916981
